Organism: Aspergillus nidulans FGSC A4
Source: Gene Ontology annotations
Aspect: biological process
Evidence codes: IBA biological aspect of ancestor; IEA electronic annotation

Genes annotated directly (2):
- get1: involved in, IBA; IEA
- get3: involved in, IBA; IEA

Genes annotated directly: involved in, IBA (5):
- ANIA_01526 (ER membrane complex subunit EMC3)
- ANIA_04728 (uncharacterized protein)
- ANIA_05625 (uncharacterized protein)
- ANIA_00405 (EMC6 family protein)
- ANIA_05951 (chaperone EMC4)

GO term: tail-anchored membrane protein insertion into ER membrane
A process of protein insertion into the endoplasmic reticulum (ER) membrane in which a tail-anchored (TA) transmembrane protein is incorporated into an endoplasmic reticulum (ER) membrane. TA transmembrane protein, also named type II transmembrane proteins, contain a single C- terminal transmembrane region.
Identifier: GO:0071816
Synonyms: protein insertion of tail-anchored membrane proteins into ER membrane; tail-anchored membrane protein insertion into endoplasmic reticulum membrane; type II transmembrane protein insertion into ER membrane
Parent terms: is a protein insertion into ER membrane
